# urocanate hydratase activity

Organism: Pseudomonas aeruginosa PAO1
Source: Gene Ontology annotations
Aspect: molecular function
Evidence codes: IBA biological aspect of ancestor; IEA electronic annotation; IMP mutant phenotype

Catalysis of the reaction: 4-imidazolone-5-propanoate + H+ = trans-urocanate + H2O.

Genes annotated directly (1):
- hutU (urocanate hydratase): enables, IMP PMID:4290562; IEA; IBA

Identifier: GO:0016153
Parent terms: is a hydro-lyase activity
